GO term: lysophospholipase C activity
Species: Bos taurus
Database: Gene Ontology annotations
Description: Hydrolysis of a lysoglycerophospholipid at the first phosphodiester bond between the phosphate and glycerol.
Identifier: GO:0140324
Parent terms: is a C-type glycerophospholipase activity
Aspect: molecular function
Evidence codes: IEA electronic annotation; ISS sequence or structural similarity

Genes annotated directly (2):
- GDPD2 (glycerophosphodiester phosphodiesterase domain containing 2): enables, IEA
- PLCG1 (phospholipase C gamma 1): enables, ISS
